neurotrophin TRK receptor signaling pathway
Homo sapiens, miEAA, miRPathDB GO Biological process mature

microRNAs (6):
- hsa-miR-200c-3p
- hsa-miR-376c-3p
- hsa-miR-22-3p
- hsa-miR-124-3p
- hsa-miR-23b-3p
- hsa-miR-185-5p
